# immunodeficiency 99

Organism: Mus musculus
Source: Alliance of Genome Resources disease annotations
Evidence codes: IEA electronic annotation

A combined T cell and B cell immunodeficiency that is characterized by the onset of recurrent sinopulmonary infections in early childhood and that has material basis in homozygous mutation in the CTNNBL1 gene on chromosome 20q11.

Associated genes (1):
- Ctnnbl1 (catenin, beta like 1): implicated via orthology, IEA based on CTNNBL1 (Hsa)

Identifier: DOID:0061069
Synonyms: IMD99; immunodeficiency 99 with hypogammaglobulinemia and autoimmune cytopenias
Parent terms: is a autosomal recessive disease; is a combined T cell and B cell immunodeficiency
